Organism: Homo sapiens
Source: ChEA3, ReMap ChIP-seq library
Content: genes near the strongest ChIP-seq peaks of the factor, merged over experiments

Putative targets (1447):
ZFP36L1, MALAT1, UPK2, BCL9L, RN7SL688P, TRIB1, MIR4492, ID1, MIR3193, S100A6, HOXB8, S100A5, HOXB9, HOXB-AS4, MT-TS1, MT-TY, MT-TC, MT-TN, MT-TA, MT-TQ, MT-TI, MT-TM, MT-ND2, MT-TW, MT-CO1,
MT-TD, MT-CO2, MT-TK, MT-ATP8, MT-ATP6, MT-CO3, MT-TG, MT-ND3, MT-ND1, MT-TL1, MT-TR, MT-ND4L, MT-ND4, MT-RNR2, MT-TV, S100A3, MT-TH, MT-TS2, MT-TL2, MT-ND5, S100A4, MT-RNR1, MT-TF, MIR196A1, ITGA3,
HOXB7, MT-ND6, MT-TE, MT-CYB, HOXB6, HOXB3, MIR3918, S100A2, RNU6-384P, MT-TT, MYC, CASC11, MT-TP, GABARAP, PHF23, ELP5, CTDNEP1, KRT19, HM13-AS1, DVL2, SNORA73B, KRT15, TRIM41, MIR4638, SNORA73A,
AURKB, ATF4, H2BC17, H2AC17, H3C12, SNHG3, MIR612, MIR3189, RCC1, UQCC3, E2F2, HOXB5, SLC16A5, NEAT1, LBHD1, LINC02086, SNORA57, CSKMT, C11orf98, SNORD96A, RNU7-26P, MIR324, MRPS23, BORCS6, SNORD95,
RNU1-108P, SCYL1, DLG4, GDF15, MIR6510, LINC00324, MIR21, DLGAP1-AS2, SLC3A2, SNHG1, SNORD25, SNORD26, PTMA, SNORD27, SNORD28, ACADVL, TRIM7, H3C2, H4C2, SNORD30, S100A1, SNORD22, H2AC4, RNU6-450P, LINC01714,
MIR1244-1, PPP1R9B, DLGAP1-AS1, UBXN1, S100A16, RNU1-7P, RPS19BP1, SGCA, S100A13, LINC00974, SCD, CLDN7, ACSL5, CCN4, SEMA4A, S100A14, HM13, GPR84, RNU1-52P, ARMC7, RACK1, CCDC51, TMA7, ATRIP, CHTOP,
H4C1, LINC01962, DEDD, RNVU1-34, MIR4738, UNK, GALK1, H3C1, RNU7-1, PFDN2, NIT1, C12orf57, PTPN6, CAPN2, GASAL1, H3-3B, KLHDC9, ZNF385A, KLK8, LINC01629, MIEF1, WDR74, RNU2-2, NR6A1, SLC2A1-DT,
SLC2A1, ID3, RNU5F-1, PLXNB1, NECTIN4, OLFML2A, POLD4, KLK9, LRRC25, COX4I2, MIR378D2, H1-1, KRT18, RNU6-1313P, DLX4, RNU5D-1, H2BC3, SPRYD3, BCL6, KRT8, ABCC3, MIR200CHG, UFC1, MIR200C, MIR141,
RNASE11, SFXN3, PDZD7, TBC1D22A, H3C3, PKD2L1, CBX8, USP21, MIR6504, LINC00910, MIR635, KAZALD1, RN7SKP239, NSUN4, H2AC7, H3C4, H4C4, H2BC7, TMEM107, C2CD2L, INTS5, RNU2-4P, LITATS1, ZC3H12A, H4C13,
MPO, ACTN4, MRPL24, GPRC5A, PRCC, ATN1, MIR6757, HTR1D, HOXB4, CCDC26, H3C11, RN7SL744P, MIR10A, RN7SL499P, DLX3, KIF2C, KRT13, SACK1C, NSFL1C, SCARNA12, MIR148B, TREX1, STEAP3-AS1, IGFBP6, ZNF184,
HMGN4, CYP27B1, OR2B2, OLMALINC, SNORA31, TRNAU1AP, PIK3C2B, KLK10, EEF1AKMT3, LINC02457, DPAGT1, H2AX, LASP1, BANP, LINC01132, GARIN5A, RN7SL2, EMC10, DYNLT1, METTL1, CDCP1, RNU6-1137P, MIR6732, SNORD118, MIR3925,
TPT1-AS1, TPT1, NHSL3, RNU6-1248P, PPOX, CDK4, PSD4, LRRN4CL, H4C5, CHIT1, MARCHF9, MIR29B1, CLCF1, MIR3615, NHERF1, RNU4-1, EZR-AS1, TEX14, ACSBG2, OR6S1, SV2A, RASD2, RNU4-2, EZR, MIR29A,
RAD51C, MYO18A, PHB2, OR2V2, SAMD14, ISG20L2, EMG1, METTL25B, PLEKHG2, PTMS, LUZP1, PSMC3, MIR614, YIPF3, H1-5, SNHG16, ARL4D, SNORD1C, C10orf95, MIR4530, MDM4, DUSP5, SRSF3, RPS27, RAB13,
EIF4A1, SHISA4, SYTL3, SENP3-EIF4A1, TBX3, TMEM272, INO80B-WBP1, SACK1C-AS1, INO80B, RN7SL356P, ZFP36, RNU1-2, EIF6, ACP7, C10orf95-AS1, SIRT4, RN7SL3, HEXIM1, TERF2, MLF2, SNORD1B, MIR31HG, SENP3, WBP1, H2BC6,
SREBF1, NEMF, EML2, LINC02205, C1orf220, LRRC73, SNORD1A, SNORA48, H2AC11, CMSS1, ATXN7L3, RHOF, BEST1, POLR1C, ATOH8, H4C9, H2BC11, ITGB4, TRIP10, LTBP3, SLC68A1, MTMR4, MIR4472-2, GPR108, RBP1,
SF3B4, MIR6791, H2AC16, KLF6, LINC00887, LINC01089, TMEM88, SEPTIN4-AS1, NAB2, SNORD10, H2BC12, SETD1B, PYM1, NEMP1, H2AC12, HNF4A-AS1, ATP5PD, LINC01800, CYB5D1, RNVU1-1, DYNLT4, TNS2, IRAG1, BTBD19, MIR3143,
SHISA5, STX5, FTH1, SAE1, SNORD99, SOAT2, SNORA67, ZC3H4, EML2-AS1, H1-2, HINFP, CYGB, TBX2-AS1, LINC02875, SIRPB2, SNORA61, GANAB, SNORA44, C8orf58, KDM6B, PPRC1, MIR6782, RNF207, CCAR2, CD68,
STX1B, TNFSF13, DNAJB12, ERRFI1, PDXP, SDC4, CORO6, MIR6513, RNU6ATAC33P, MIR330, TSFM, LINC01816, PLK3, CDK5RAP3, PEDS1-UBE2V1, HMBS, PEDS1, RPL22, PLEKHG3, UBE2V1, TMBIM1, JTB, H2BC5, MOGS, UBC,
PDE4C, H2AC21, BOLA1, MRPL43, TWNK, CWF19L1, LAG3, RNU6-950P, RN7SL836P, MIR152, ELFN2, MIR3646, SNHG12, MRPL10, OSBPL7, LRRC46, RNU6-608P, MTHFSD, HEXIM2, SNORA50C, KRT9, CERK, ANXA2, S100A10, SLC39A13,
SNORD104, MIR5787, SNHG25, CACYBP, GNAI2, IRF2BPL, BAHCC1, SPOP, PDK2, LINC01353, H2AC20, ARHGAP30, NIF3L1, PPIL3, LINC02288, LINC02003, COTL1, AP3S2, MIR5188, DGKA, DDIT4-AS1, TRIM47, RNU5E-6P, COPZ2, PRPSAP1,
H2BC21, C10orf55, KLK11, PRR15L, ARRB1, NES, RNU6-471P, PADI3, MACF1, C12orf43, TMEM51-AS2, MTMR11, RNU6-1111P, RNA5SP429, ABCC12, CFAP68, ISY1, DCTPP1, MIR4740, HNF1A-AS1, HSD3B7, OPA3, GPR4, NTSR1, C3,
LZTS2, RNU6-307P, KATNB1, C19orf48P, ISY1-RAB43, ATP5F1B, SNORD59A, H1-4, RN7SL385P, TRNP1, NR1D1, SMAD3, RNU6-762P, CBLN3, HNF1A, LINC00173, HDGF, RPS3, RNU6-1161P, LINC01589, FUZ, PLEKHG6, LINC01977, DUSP1, RNU6-422P,
FDXACB1, STX4, SEPHS2, RNU7-111P, TJP3, C1RL, CYB5B, SPRY4, MED25, SNORD15A, COL1A1, GDPD5, DDIT4, SNORD88C, SLC50A1, TMUB2, METTL27, ZNF213-AS1, TNFRSF1A, SLC2A4, UBE2Z, MIR146B, CASC19, KCMF1, PLAU,
MIR5009, KHNYN, ASB16-AS1, C1RL-AS1, TRIM52, SPAG4, GOSR2, ENO2, ALDOA, TRIM52-AS1, H2BC4, ASGR1, SCRN1, CALB2, TNS4, CA5A, H2AC6, MIR4478, EFNA1, SPHK1, KHDC4, PPP4C, MPDU1, RPS16, BCL3,
ARID1A, RXFP4, AGAP2, SCRN2, SH3BP1, RRAS, SCAF1, SUPT5H, NMT2, HAS3, RPEL1, SPRY4-AS1, TBX2, ATP5MC1, BAZ2A, PTP4A2, GLI1, GPR37L1, MMP24OS, HOXA4, HOXA-AS3, TMEM277P, NOP14-AS1, RNU5A-1, SLC75A1,
BCL2L12, IRF3, GSN-AS1, RPL23, MRPL53, NASP, SNORD88A, PARP16, RN7SL573P, GLP2R, CUEDC2, AAAS, RPL38, LINC02900, GSG1L2, SNORD88B, TLCD3B, SH3PXD2A-AS1, VSIR, RNU4-14P, MIR936, SH2D3A, CDK2, PNKD, ZNRD2-DT,
ZNRD2, MIR6805, KIAA1671, GTF3C2, CALHM3, AAMP, ALPK3, RNU6-1088P, UQCRH, LRRC41, STN1, RN7SL391P, ANKHD1, LINC02453, NOLC1, AKR1A1, ANKHD1-EIF4EBP3, PLCD3, BSDC1, FAM174B, SDR39U1, RNU6-312P, ARL6IP1, AP2S1, SIDT2,
CITED4, LHFPL7, RPL13A, SNORD32A, SNORD33, SNORD34, SNORD35A, RPS11, VAMP2, SLC39A1, LINC00886, CDH1, SHC1, PYGO2, PBXIP1, WBP2, MYEOV, CKS1B, LDB1, TAF10, SEMA7A, LGALS1, MYL6, SNORA21, TRIM65,
RNU5B-1, LINC01843, IER5, GPRC5D-AS1, RPL28, MIR5191, GGT6, KCNK15-AS1, MED29, BEST4, CD109, CREB3L4, KCNK15, PAF1, REX1BD, GIT1, B4GALT3, DPM3, TMEM238, FAM89B, RTKN, ACBD4, B4GALT1, B4GALT1-AS1, CRABP2,
CD276, SNORD35B, MIR4258, HEXD, SH3PXD2A, CPNE2, ABT1, ZNF784, FIZ1, ZNF524, ZNF865, CHD5, SNORD15B, GRHL2, ALKBH3-AS1, PLCG2, NFIA-AS2, MIR608, RNU6ATAC18P, ERICD, OGFOD3, INHBE, S100A11, NT5C, CDC42EP1,
H4C3, LINC00686, PLEK2, PXN, AGO2, ACOXL-AS1, CCL27, TMEM190, KLK7, MIR4296, CXCR5, RNU6-339P, RNU6-485P, MIR6881, HCG11, SMAD6, CNTROB, TRAPPC1, CALCOCO1, FURIN, MIR3936HG, ZC3H10, ESYT1, MYL6B, MIR4257,
KCNAB3, ELF3-AS1, ERCC1, FOSB, SLC22A5, CD9, MYBBP1A, TIFAB, RNU6-796P, BTBD16, ZNF213, MAFG, SIRT7, PCYT2, NPB, MILIP, TRABD2A, TPP1, BCL2L11, H1-6, UBQLNL, UBQLN3, HBE1, HBG2, LINC01730,
RN7SL541P, LEKR1, SNORA21B, NIBAN2, ZFHX2, RPL41, MIR4487, RPS15A, THTPA, CDC25C, RN7SL380P, PRMT1, SNORA80C, PGPEP1, LGALS2, TMEM234, SLC35B1, SLC25A25, NAIF1, RAB42, DVL3, AP2M1, ADAMTSL4, VMA22, IMP4,
NPRL2, EIF3I, KLK4, SMCR2, RAI1, STEAP3, ZNF341-AS1, CYB561D2, CHMP4B, PNPO, ALG9, DNMBP, WFIKKN2, FLT3LG, SP2-AS1, TMEM270, EHBP1L1, LMNA, ZNF580, ZMYND10, RASSF1, RASSF1-AS1, ZMYND10-AS1, RNU7-95P, PDLIM2,
H2BC8, KRT4, TMPO, MIR33B, ABALON, RN7SL44P, SLC4A9, SNORD55, SNORD46, SNORD38A, MIR4632, PAFAH1B2, RNU4-47P, RPS8, MSL1, EIF1, HOXA5, TTYH2, GGA1, TMPO-AS1, DNMBP-AS1, UBA52, SECTM1, H2AC8, ILK,
EIF3K, MRPL38, LHPP, RRP8, SHF, MST1R, SPATS2L, MIR6777, H1-0, ZNF581, RAB3A, ZNF689, ANKRD13B, TBC1D10A, CHCHD5, SNORA12, EPHA2, RNU6-456P, TAF8, BLOC1S2, FES, TACC1, MAP4K1, NAT9, CDC25B,
NEURL1, IMP3, SNX33, CENPB, SLC38A12, CCND3, NTPCR, LSM10, CAPNS1, ZMYND8, MIR6730, CHUK, TMSB10, LINC01273, COPG1, RNU6ATAC27P, FAM53C, MIR150, SMG5, MEX3A, ATXN2L, EIF2B4, SNX17, TENT5B, TNRC18,
TMEM79, HMOX1, CD63, RDH5, ID2, ELF3, ITGA7, BLOC1S1, MIR7854, FOXC2, RNU7-195P, MOCS3, UGGT1, LINC01503, DPM1, APBA3, JADE2, RNU6-135P, AQP7, NFATC2IP, RBM15B, SEMA4G, SFN, ID2-AS1, VAV1,
TSPAN31, TNFSF12-TNFSF13, CAMK2G, BCL2L1, BHLHE40-AS1, RNVU1-6, LDHD, ACP4, KCNK18, VANGL2, PCBP1-AS1, AP1G2, DUSP6, RNU6-470P, TNFSF12, FOXC2-AS1, IER2, XBP1, STX10, LINC01719, RNU6-1243P, ANKRD33B-AS1, RN7SL473P, IL11, CD4,
KRT3, RN7SKP180, TTC31, MIR3663HG, NFKBIB, MRPL54, SIRT2, IGSF22, DCANP1, TMEM115, MRPS12, SERPINH1, SNAPIN, SARS2, KRT36, CCDC142, PXDN, LIF, LIF-AS1, TGFB1, FLAD1, SLC6A9, C3orf18, PMEL, COL16A1,
GADD45GIP1, RAD23A, DAND5, MANF, POLA2, MIR455, UBTF, LRFN1, TMOD4, DYNLL2, BHLHE40, PRSS22, GUK1, MIR6738, ACTR1A, RHOC, RN7SKP17, SNORA59A, LINC01303, RNU4ATAC15P, HJV, OSGEP, RN7SL740P, APEX1, MGST3,
PRCD, SH3BGRL3, MGLL, CIB3, SUFU, RNU4-27P, MIR3679, HEMK1, RPL27, RNU6-539P, SLC35E4, RNF227, RAB5B, CHEK1, SEPTIN4, SLC35F6, CENPA, CCER2, MIR3663, EEIG1, SOX15, RNU6-514P, CCDC70, MYOD1, C20orf203,
RNU6-662P, TMEM91, WNT6, GCAT, KCTD2, B9D2, KLF10, PIP5K1C, CIMIP4, PFAS, ARPIN-AP3S2, GPAT3, ACOX3, SYT17, PTK2B, DRC10, ARPIN, TPCN1, DCDC2B, CCDC57, MLPH, KCNC1, PLA2G1B, RXRG, CLIP2,
TRIM35, MIR4517, UBE2S, KLK12, TEX35, STT3A-AS1, MIR6737, SNORA80E, KDM3B, RNU6-502P, FOS, RPL19, RHOD, PES1, TSEN2, C11orf96, SPEF1, LINC02913, CACNB1, MIR326, ARHGEF19-AS1, RNU1-88P, FMNL1, RNU7-124P, AP1S1,
TCN2, MIR3936, C2orf92, UBE2Q1, CALHM1, RNU4-8P, MIR1287, RN7SL600P, TSTD2, ACTR1B, CTC1, FAM8A1, GDF11, CEACAM16, PHLDB2, DENND3, NCBP1, TOB1-AS1, LINC02901, RN7SL605P, COPZ1, ZNF668, NFE2, ITGA5, STT3A,
PER1, MIR31, ZNF584, HEXD-IT1, ZNF646, SRSF10, SP6, HOXA6, STK40, MBTPS1, RNU6-362P, TMEM51, TMEM51-AS1, TNFRSF1B, MIR7846, RNU4-81P, IQCC, LINC02004, NOL12, RBP5, VTRNA2-1, COPS7A, LINC02560, ERVK9-11, MIR3175,
SOCS3, KRT14, SLC38A10, MIR6817, PIP4P1, SP7, AANAT, NUMA1, TRMT44, UBE2O, MIR5088, MTIF3, ATP5PO, ASAP1, HLCS-IT1, SLC35D4, RIOK3, KLK1, KXD1, HOXC4, TIMM10, LRTOMT, MTFP1, TOB1, RNU6-920P,
CDV3, ABHD2, ANG, TUSC2, RNU5E-4P, RNASE4, RN7SL39P, SLC16A3, CLSTN3, MIR4721, NFE2L1, MIR8085, LINC00649, RNASE12, PPM1J, CBX2, JOSD2, IGFBP4, MGAT5, INTS4, KRT7-AS, ZNF615, CRYGN, MIR6800, NARF-IT1,
COG1, ACOT8, DLG3-AS1, RNU1-38P, LYSMD1, SNORA24B, ZSWIM3, CARINH, RNA5SP179, AP5S1, RAPSN, HOXA-AS2, GIPR, RNU5E-1, SNORD66, FAM131A, RNVU1-21, NUGGC, MIR4653, NFATC4, HOXA3, DUSP7, LINC00482, PDCD11, SEC24D,
MIR6515, F2RL1, RN7SKP271, TBX6, UBE2Q1-AS1, ATP5MK, RIPOR1, CHD2, TUFM, KRT86, FEM1A, CPA1, RNF225, MIR619, CCDC88B, CISTR, SH2B1, RN7SL341P, PTPN5, RHBDF2, CD59, CALHM2, EIF2B5, INPP5B, TRIB2,
LINC00365, TPRX1, STC2, SP2, CHMP4A, TMEM247, MPST, GARIN5B, EIF4B, UTP4, CASTOR1, CCDC28B, CHRNB2, SNX21, BMF, PLXDC1, MIR6787, TNNC2, MYH9, PSD, CRX, EHF, EMP1, DLG3, MIR7155,
SLC25A37, RNA5SP433, POLR2I, NEURL4, TST, NYNRIN, NDUFS2, EPB41, SACK1A, NTMT1, RNU6-790P, TPX2, TMEM114, UNC13D, MIR6827, OASL, ADGRD2, ARL5C, MRPS14, MYBPH, FCGRT, EBI3, TAFA3, OXLD1, OSGIN1,
ZNF205, PARD6B, NPAS1, RPN1, MIR3165, H4C12, CD300LF, CCDC137, MIR6867, CALR, C17orf75, ASIC1, TAF12-DT, SSH1, DAO, CDCA3, SYS1, TM9SF1, TSSK4, USP5, TAF12, MDP1, MIR632, WIPI1, MCM5,
ZNF207, SNORD41, FBXW9, DHPS, WDR83OS, MIR7109, HMGN2, ONECUT3, IPO4, ACOT7, YJU2, ANXA11, DBP, LINC01460, MIR1307, TONSL, VPS35L, ADAMTS4, PPM1N, RN7SL633P, SMTN, PSMD5, MIR6811, MIR4443, DBNDD1,
DRC4, FBXO31, SNORA58B, CLK1, UBAP1, CTF1, DDX47, ITPRIP, BCL7C, ERN1, KCNK7, CCDC106, HSPB1, HOXC8, ELP3, SMARCC2, ARHGAP26-AS1, MIR6740, ITGB1-DT, TEX19, SYT5, EIF4G1, RINL, HNRNPL, TBCB,
USP3, MIR3907, LINC00511, SPPL3, C19orf38, RAX2, LINC00917, TYW2, SLC43A1, HRH1, PAQR6, CHTF8, MAFK, TMED1, LINC00303, ALYREF, MIR762, HAPSTR1, ZNF444, ATL3, NSUN6, ZNF785, HBEGF, BCAS4, ARL5B,
PTPN18, PHF19, FBXO38, TMEM59L, OSM, FBXL19, CDC42BPG, MPV17L2, MIR6799, RN7SL513P, IFIT2, PARS2, SERF2, SLC35G6, WDR89, LINC02905, ENO1-AS1, MON1A, ZNF771, FBXL19-AS1, AMOTL2, PRPF38A, SDCBP2-AS1, SNUPN, NDUFS7,
NFX1, CRLF1, CARM1, ARTN, RDH11, NUDT18, LINC02522, ORC1, HARBI1, ATG13, ELL3, LINC00880, RN7SL704P, OGFOD2, PNISR, ZGRF1, ERCC6L2-AS1, ERCC6L2, RNU5A-8P, LARP7, ENO1, GINS4

Transcription factor: ZC3H8 (zinc finger CCCH-type containing 8)
